Transcription factor: SCML4 (Scm polycomb group protein like 4)
Species: Homo sapiens
Database: ChEA3 tissue library, lung
Content: genes co-expressed with the factor in samples of this tissue

Co-expressed genes (300):
ARHGAP15, KLRK1, STAT4, CLEC2D, LCK, KLRC4-KLRK1, PYHIN1, CD3E, SKAP1, CD2, PARP8, SEPTIN1, TRAF3IP3, PTPRC, ITGA4, CD8B, RAC2, ZAP70, TRAC, TBC1D10C, GPR171, PSTPIP1, CD8A, CORO1A, IKZF3,
CD96, TRBC2, PTPRCAP, ANKRD44, GPR174, PTPN22, PVRIG, ITGB7, GZMM, STK17B, RASAL3, ARHGAP9, SAMD3, PTPN7, MAP4K1, CD3G, APBB1IP, THEMIS, CCL4, IKZF1, UBASH3A, FCMR, LIME1, CAMK4, SH2D1A,
SP140, GZMH, BCL11B, AC013264.1, APOBEC3G, SELPLG, SIT1, FCRL6, HCST, AOAH, RCSD1, RP11-75L1.2, KLRC4, NKG7, GVINP1, PRKCQ, SLA, ACAP1, CYFIP2, DEF6, KLRG1, GIMAP7, HERPUD2, DENND2D, PTPN4,
TRGC2, LY9, ADGRG5, TRBC1, ABCD2, ARHGAP25, TRAT1, LEPROTL1, STK4, CD3D, GIMAP1-GIMAP5, CD69, SASH3, CXCR3, TOMM20P2, GAB3, TMEM229B, RESF1, ZNF831, EMB, ARRDC5, PPP2R5C, ABI3, INPP5D, IFITM1,
SNX20, TNFSF8, CD37, GIMAP4, KLRD1, IPCEF1, NLRC3, LSP1, CBLB, CD48, SH2D2A, CXCR4, SLFN12L, TRAV12-2, IL16, JAKMIP1, SLAMF7, ITK, GNG2, ZNF683, RP4-583P15.14, ARAP2, RHOH, APOBEC3C, PDCD1,
TIGIT, OXNAD1, LIMD2, APOBEC3H, JAK3, CXCR6, PPP2R2B, GIMAP1, PTGDR, DENND1C, C16orf54, ICAM3, FASLG, PRF1, EVI2A, GZMK, CD84, P2RY10, ARHGAP30, ITGAL, MATK, PATL2, ARHGEF3, HCLS1, EOMES,
AL078584.1, CD53, ARPC2, FGD3, PRKACB, RP11-705C15.2, GZMA, RASSF1, CD247, CTSW, MBP, NFATC2, CEP85L, KLF12, GZMB, IGHV1OR15-1, RP11-294C11.4, CCR5, IL32, NCR3, CD5, IL10RA, PIK3IP1, TAGAP, NELL2,
CRLF3, RGS14, PRKCH, RP11-16E23.4, SPN, FYB1, IL2RG, FYN, FTH1P22, ITM2A, TAPBP, CRTAM, SP4, TRAV17, RINL, APOBEC3D, CD27, CD200R1, ARHGAP45, NHERF1, PRDM1, ARHGDIB, ZNF80, TMC8, SOCS1,
LTB, RP11-693N9.2, RASA2, TRAV9-2, CDC42SE2, TRBV7-9, CALHM2, IL2RB, RNF125, GIMAP2, RP11-217O12.1, IL27RA, KLRC1, LAT, SIDT1, IL21R, ITGAE, NLRC5, CCL5, ZNF800, SLAMF6, PTGER2, SP100, TBX21, MYO1G,
IFNG, EVI2B, LCP1, AGAP2, ZFYVE28, CASP8, MCOLN2, SARAF, TRAV21, CD244, FCRL3, CST7, TRGC1, P2RY8, TOX, PDE3B, TRAV26-1, LAG3, CTD-2017C7.3, LAX1, S1PR4, LPXN, BTG1, TRAV3, MOB3A,
CYTH4, CTB-133G6.1, RGS1, PSMB10, ARHGEF6, MCUB, TTC24, TRBV20-1, TRAV4, GPR65, ATF7IP, GPR68, RASGRP1, GBP5, SIRPG, TRBV6-5, TRAV14DV4, KLHL28, CYP4F22, RASSF5, KMT2E, RAPGEF6, FAM120B, RORA, CDC14A,
RGS19, ITGB2, TRGV2, UCP2, SNAI3, LCP2, CCL4L2, TRBV6-1, CTC-432M15.3, RP11-23J18.1, GNGT2, CD52, TRBV2, TRAV8-4, IL7R, PDCD4, GPR18, C1orf56, PLEKHF1, DOCK8, PPM1M, RP4-742C19.12, TRGV10, WNT1, LEF1
